# SACM1L

Organism: Homo sapiens
Source: miEAA, NPInter mature

microRNAs (109):
hsa-miR-103a-2-5p hsa-miR-107 hsa-miR-1183 hsa-miR-1224-3p hsa-miR-1228-3p hsa-miR-124-3p hsa-miR-129-2-3p hsa-miR-1301-3p hsa-miR-130a-3p hsa-miR-130b-3p hsa-miR-133a-3p hsa-miR-133b hsa-miR-138-2-3p hsa-miR-140-3p hsa-miR-141-3p hsa-miR-142-3p hsa-miR-143-3p hsa-miR-146a-3p hsa-miR-154-3p hsa-miR-155-3p hsa-miR-181a-3p hsa-miR-181b-5p hsa-miR-181c-3p hsa-miR-181d-5p hsa-miR-182-3p
hsa-miR-1827 hsa-miR-183-3p hsa-miR-1911-3p hsa-miR-195-3p hsa-miR-200a-3p hsa-miR-2052 hsa-miR-21-3p hsa-miR-2115-3p hsa-miR-25-3p hsa-miR-29a-3p hsa-miR-300 hsa-miR-301a-3p hsa-miR-301b-3p hsa-miR-3065-3p hsa-miR-30a-3p hsa-miR-30d-3p hsa-miR-30e-3p hsa-miR-3121-3p hsa-miR-3136-5p hsa-miR-3148 hsa-miR-3163 hsa-miR-3164 hsa-miR-3168 hsa-miR-32-3p hsa-miR-324-3p
hsa-miR-337-3p hsa-miR-345-5p hsa-miR-362-3p hsa-miR-363-3p hsa-miR-367-3p hsa-miR-381-3p hsa-miR-382-3p hsa-miR-4256 hsa-miR-4262 hsa-miR-4275 hsa-miR-4291 hsa-miR-4295 hsa-miR-4309 hsa-miR-449b-3p hsa-miR-450b-3p hsa-miR-454-3p hsa-miR-487a-3p hsa-miR-493-3p hsa-miR-498-5p hsa-miR-500a-3p hsa-miR-500b-5p hsa-miR-501-3p hsa-miR-502-5p hsa-miR-507 hsa-miR-518c-3p
hsa-miR-518e-3p hsa-miR-519a-3p hsa-miR-519b-3p hsa-miR-519c-3p hsa-miR-548a-3p hsa-miR-548e-3p hsa-miR-548f-3p hsa-miR-548g-3p hsa-miR-548h-5p hsa-miR-548j-5p hsa-miR-548l hsa-miR-548q hsa-miR-548x-3p hsa-miR-552-3p hsa-miR-557 hsa-miR-590-3p hsa-miR-603 hsa-miR-6088 hsa-miR-612 hsa-miR-619-3p hsa-miR-624-3p hsa-miR-646 hsa-miR-657 hsa-miR-664a-3p hsa-miR-7-1-3p
hsa-miR-7-2-3p hsa-miR-759 hsa-miR-875-3p hsa-miR-888-3p hsa-miR-9-3p hsa-miR-92a-1-5p hsa-miR-92b-3p hsa-miR-943 hsa-miR-944
